Organism: Rattus norvegicus
Source: Alliance of Genome Resources disease annotations
Evidence codes: IEA electronic annotation

Associated genes (1):
- Msh5 (mutS homolog 5): implicated via orthology, IEA based on MSH5 (Hsa), Msh5 (Mmu)

Disease: primary ovarian insufficiency 13
A primary ovarian insufficiency that has material basis in homozygous mutation in the MSH5 gene on chromosome 6p21.
Identifier: DOID:0080870
Synonyms: POF13; premature ovarian failure 13
Parent terms: is a autosomal recessive disease; is a primary ovarian insufficiency
